Signature: Bladder_Liang02_33genes
Species: Homo sapiens
Database: GeneSigDB
Description: Table 1a Up-regulated genes altered  >4-fold after 5-Aza-CdR treatment of the LD419 fibroblast cell line
Tissue: Bladder
Study organism: Human
Platform: Affymetrix array (custom)
Source paper: PMID 11861364, Table1a1

Genes (33):
MMP3, KRT8, AQP1, H2AC6, LGMN, OLR1, SAA1, PF4V1, PAPPA, ANXA3, ASAH1, KRT7, SRGN, SCG5, MFAP5, KRT17, C3, STAT1, TNFSF4, IFI27, ANXA8L1, MYH3, ALDH1A3, KRT19, MAGEA4,
CHI3L1, TIMP3, LAMC2, H19, H2AC20, COX7A1, CCND2, H2BC11
